Thrombocytopenia
Homo sapiens, Harmonizome dataset HuGE Navigator Gene-Phenotype Associations

A blood platelet disease characterized by low a platelet count in the blood. (Human Disease Ontology, DOID_1588)

Set type: phenotype
Association: gene-phenotype associations by automated GWAS curation
Measurement: genetic association by text-mining

Genes (80):
- DHFR (dihydrofolate reductase)
- MAVS (mitochondrial antiviral signaling protein)
- AOX1 (aldehyde oxidase 1)
- RIGI (RNA sensor RIG-I)
- MGMT (O-6-methylguanine-DNA methyltransferase)
- PTPN22 (protein tyrosine phosphatase non-receptor type 22)
- F5 (coagulation factor V)
- PTPRJ (protein tyrosine phosphatase receptor type J)
- FAS (Fas cell surface death receptor)
- IRF7 (interferon regulatory factor 7)
- TPMT (thiopurine S-methyltransferase)
- VWF (von Willebrand factor)
- ABCB1 (ATP binding cassette subfamily B member 1)
- MTRR (5-methyltetrahydrofolate-homocysteine methyltransferase reductase)
- HLA-DRB1 (major histocompatibility complex, class II, DR beta 1)
- CYP2D6 (cytochrome P450 family 2 subfamily D member 6 (gene/pseudogene))
- ITGB3 (integrin subunit beta 3)
- SLC19A1 (solute carrier family 19 member 1)
- PECAM1 (platelet and endothelial cell adhesion molecule 1)
- IL4R (interleukin 4 receptor)
- NQO1 (NAD(P)H quinone dehydrogenase 1)
- ITGA2B (integrin subunit alpha 2b)
- TP53 (tumor protein p53)
- GP1BB (glycoprotein Ib platelet subunit beta)
- ITGA2 (integrin subunit alpha 2)
- FASLG (Fas ligand)
- IRF2 (interferon regulatory factor 2)
- GP9 (glycoprotein IX platelet)
- GSTP1 (glutathione S-transferase pi 1)
- IL10 (interleukin 10)
- CYP2C8 (cytochrome P450 family 2 subfamily C member 8)
- IFNL3 (interferon lambda 3)
- MBL2 (mannose binding lectin 2)
- DCK (deoxycytidine kinase)
- CDA (cytidine deaminase)
- ABCC2 (ATP binding cassette subfamily C member 2)
- PWAR1 (Prader Willi/Angelman region RNA 1)
- GSTM1 (glutathione S-transferase mu 1)
- MYH9 (myosin heavy chain 9)
- ERCC2 (ERCC excision repair 2, TFIIH core complex helicase subunit)
- FCGR3A (Fc gamma receptor IIIa)
- CYP2C19 (cytochrome P450 family 2 subfamily C member 19)
- CYP3A4 (cytochrome P450 family 3 subfamily A member 4)
- CYCS (cytochrome c, somatic)
- DNMT3B (DNA methyltransferase 3 beta)
- ERCC1 (ERCC excision repair 1, endonuclease non-catalytic subunit)
- FCGR2B (Fc gamma receptor IIb)
- JAK2 (Janus kinase 2)
- DPYD (dihydropyrimidine dehydrogenase)
- IRF3 (interferon regulatory factor 3)
- HLA-DRB3 (major histocompatibility complex, class II, DR beta 3)
- UGT1A1 (UDP glucuronosyltransferase family 1 member A1)
- IRF9 (interferon regulatory factor 9)
- IL1RN (interleukin 1 receptor antagonist)
- TYMS (thymidylate synthetase)
- F2 (coagulation factor II, thrombin)
- IFNAR1 (interferon alpha and beta receptor subunit 1)
- MTR (5-methyltetrahydrofolate-homocysteine methyltransferase)
- SPP1 (secreted phosphoprotein 1)
- CYP2C9 (cytochrome P450 family 2 subfamily C member 9)
- CCL2 (C-C motif chemokine ligand 2)
- IL4 (interleukin 4)
- TNF (tumor necrosis factor)
- GP5 (glycoprotein V platelet)
- JAK1 (Janus kinase 1)
- CD209 (CD209 molecule)
- ITPA (inosine triphosphatase)
- GP1BA (glycoprotein Ib platelet subunit alpha)
- FCGR2A (Fc gamma receptor IIa)
- GSTT1 (glutathione S-transferase theta 1)
- STAT1 (signal transducer and activator of transcription 1)
- MTHFR (methylenetetrahydrofolate reductase)
- TYK2 (tyrosine kinase 2)
- TUBB1 (tubulin beta 1 class VI)
- IL1A (interleukin 1 alpha)
- TGFB1 (transforming growth factor beta 1)
- IFNAR2 (interferon alpha and beta receptor subunit 2)
- STAT2 (signal transducer and activator of transcription 2)
- DDRGK1 (DDRGK domain containing 1)
- GGH (gamma-glutamyl hydrolase)
